# GO0003009 skeletal muscle contraction

Organism: Homo sapiens
Source: miEAA, miRWalk GO mature

microRNAs (22):
- hsa-miR-877-3p
- hsa-miR-21-5p
- hsa-miR-215-5p
- hsa-miR-196a-5p
- hsa-miR-877-5p
- hsa-let-7i-5p
- hsa-miR-199a-5p
- hsa-miR-203a-3p
- hsa-miR-151a-3p
- hsa-miR-103a-3p
- hsa-let-7d-5p
- hsa-miR-484
- hsa-miR-98-5p
- hsa-miR-335-5p
- hsa-miR-218-5p
- hsa-miR-1-3p
- hsa-miR-200c-3p
- hsa-miR-192-5p
- hsa-miR-19a-3p
- hsa-miR-16-5p
- hsa-miR-146a-5p
- hsa-let-7i
